positive regulation of establishment of cell polarity regulating cell shape
Rattus norvegicus, Gene Ontology annotations

Any process that activates or increases the frequency, rate or extent of establishment of cell polarity regulating cell shape.

Identifier: GO:2000784
Parent terms: is a positive regulation of establishment or maintenance of cell polarity regulating cell shape; is a regulation of establishment of cell polarity regulating cell shape
Regulates: positively regulates establishment of cell polarity regulating cell shape
Aspect: biological process
Evidence codes: IMP mutant phenotype

Genes annotated directly (1):
- Cfl1 (cofilin 1): involved in, IMP PMID:26169356
